Organism: Homo sapiens
Source: DSigDB
Evidence: ChEMBL activity

Targets (1):
- KCNH2 (potassium voltage-gated channel subfamily H member 2)

Compound: OMARIGLIPTIN
